SEMA7A
Homo sapiens, Harmonizome dataset Pathway Commons Protein-Protein Interactions

semaphorin 7A, GPI membrane anchor (John Milton Hagen blood group). The protein encoded by this gene binds to cell surfaces through a glycosylphosphatidylinositol (GPI) linkage. The encoded glycoprotein is found on activated lymphocytes and erythrocytes. This protein may be involved in immunomodulatory and neuronal processes. Defects in this gene can result in loss of bone mineral density (BMD). Three transcript variants encoding different isoforms have been found for this gene.[provided by RefSeq, Mar 2009] (NCBI Entrez Gene Database, 8482)

Link: http://www.ncbi.nlm.nih.gov/gene/8482
Set type: interacting protein
Association: protein-protein associations from low-throughput or high-throughput protein-protein interaction data
Measurement: association by data aggregation

Genes (6):
ABL1, FYN, GRB2, HNF4A, NCK1, PLXNC1
